G11041DA
Homo sapiens, Harmonizome dataset GlyGen Glycosylated Proteins

Link: https://glygen.org/glycan/G11041DA
Set type: glycan
Association: protein-ligand (chemical) associations curated from protein association studies
Measurement: association by literature curation

Genes (13):
ACE2, AFP, F3, IGHE, IGHG1, IGHG2, IGHG3, IGHG4, ITGA5, ITGB1, LTF, PLG, UMOD
